Organism: Homo sapiens
Source: Enrichr library PFOCR Pathways 2023
Set type: genes read from a pathway figure of a published paper
Resource: https://pfocr.wikipathways.org/

Genes (10):
ACE2, AHR, FOXP3, IDO1, IFNG, IL21, IL22, IL22B, STAT3, TMPRSS2

Gene set: PMC7580701 F1
Study: PMC7580701
